RORB (RAR related orphan receptor B)
Homo sapiens, ChEA3 tissue library, heart

Content: genes co-expressed with the factor in samples of this tissue

Co-expressed genes (300):
CASP14, LINS1, CTD-2161E19.1, VDAC1P2, FTH1P20, EEF1A1P29, TRIM61, PTPRT, CHMP4C, LRRC4B, ZNF227, ZNF365, ASPN, BTN2A2, POLR3A, GAPDHS, AP5B1, INO80C, FKRP, HIRIP3, TKFC, TNFSF4, DISP2, CROCCP3, CELSR2,
PLD2, CTB-63M22.1, NME7, ALG10B, HEMK1, LIN37, MCUR1, TUBGCP3, UBXN2B, TBCEL, HDAC1, CEP97, CEP250, UFD1, MRPL30, KRR1, ZNF587B, DNAJC9, SSX2IP, GABPA, C22orf39, DVL2, C1orf122, GLOD4, UBASH3B,
RNF20, MAPK14, STXBP1, C2orf92, DR1, DPY19L3, C19orf47, CTDSPL2, ZNF655, MAFG, RNF40, SLC7A2, WIZ, CCNT1, STX12, ARL2, DNAJC7, EPRS1, RALB, RAB14, MCM4, CASC3, ZNF609, SCAP, SSR4,
SNF8, LETMD1, LRIG2, SNRPE, PLEKHA5, UBQLN1, GLO1, MIEF1, DOCK1, ZFP90, CTDSPL, TUSC3, PPP4R2, MOB1A, HELZ, CHP1, SLC16A1, BIRC2, NPIPA1, SBF2, CAMK2B, FRYL, ARID1B, SMARCC2, CCNL2,
TANGO2, NF1, ATP2B1, DIRAS1, MCM3, TRA2B, ZBTB38, PARVA, TAF1D, C3orf62, TUBB1, RPL23, HECTD4, FERMT2, HNRNPM, RMND5A, CORO1C, RBPMS, CPEB4, SEC14L1, TMEM107, SHMT2, GNPTAB, ZMYM2, NUCKS1,
PLEKHA2, PRKAR2B, HINT3, TMC5, FOXN3, JUN, ACAT1, SERINC1, ERICH3, HNRNPD, HBA2, SRSF1, WARS1, ZNF75A, NPM1P14, SRSF3, PRRC2B, CCAR1, EPHB4, HBB, FTO, EIF3A, SIAE, CPD, RPL23A,
RPL32, STMN1, CCNL1, AP2M1, HES7, DMD, RBMX2P4, RP11-456J20.2, MTCYBP17, OR6C4, TRAJ59, RP4-761I2.5, RP11-611O2.6, AC128677.3, MTCO2P1, MAP1B, ARF4P4, MTND6P17, RP3-365I19.2, MTND3P6, MTATP6P9, RP11-334E6.4, RP11-1195F20.7, RPL39P29, RP4-775D17.1,
RP11-11N6.1, RPS29P20, MED14P1, CMB9-14B22.1, RP11-640N20.5, SEPTIN14P21, RP11-55C6.1, MTATP6P20, TAB3P1, RP11-655B23.1, OR2AP1, RP11-893G17.4, RPS27AP14, OR11J5P, CTB-161J7.1, RP1-107N3.2, MED28P6, NIPA2P2, DDX39BP1, FAM197Y6, AC005730.2, RP11-122C5.2, IGHV3-75, USP17L23, TRAJ61,
BNIP3P36, BORCS8P1, AC016909.2, TRAJ56, RP11-507D14.4, MRPS36P3, TRAJ4, RP11-19P22.10, OR2AL1P, CIAO2AP1, TRAJ34, MTND2P33, CTD-2314B22.2, FABP5P4, MTCO3P2, PRPS1P1, OR51R1P, CYP4A43P, RP11-747H7.1, SAR1AP3, CABP5, RP11-336F14.1, SCP2D1, RP1-69B13.2, POLR3GP1,
RP11-157L10.1, MTND5P30, OR51A9P, CTB-31C7.3, RP3-419C19.3, RP11-98H4.1, RP11-402J7.2, MTCO2P21, MTND4P8, AC009310.1, C1DP3, MTCO3P23, MTND2P17, OR11J2P, RNFT1P2, MRPS33P2, MTND4LP3, RP11-58H15.3, CTC-788C1.2, RP11-558F24.2, XKRYP1, XKRYP2, MTND3P2, HMGN1P16, DUXAP5,
PRDX4P1, OR4S1, RP11-26F2.2, RP11-294C11.7, MTND3P12, RP11-191A15.4, CDY5P, CDY9P, KRTAP10-8, MTCO2P9, RP11-31H5.1, TRAJ21, RP11-172C16.5, KRTAP10-9, MTND5P18, SLC25A47P1, RP11-578F21.13, TRAJ6, RPL34P29, RNF11P2, RP11-294C11.10, RP1-229K20.8, RP5-1003J2.4, RP11-701P16.3, RP11-379P1.4,
TRAJ33, CICP10, ATP5MGP4, RP11-756D7.1, RP11-44N21.2, PRYP5, MTND5P34, TRAJ58, RP11-242C24.3, RP11-454K7.2, RP11-517B11.6, AC004004.2, HMGB1P22, RP3-450M14.1, CTC-394G3.2, OR2R1P, CTD-2545G14.2, MRPS18BP1, RP11-1394O16.1, TUBB8P3, NCSTNP1, IGHVII-1-1, RP11-74D3.2, TRAJ13, RP11-108K3.5
